Disease: Vegetative pyoderma gangrenosum
Species: Homo sapiens
Database: Orphanet rare diseases and associated genes
Description: A rare subtype of pyoderma gangrenosum disease characterized by a solitary, erythematous, ulcerated plaque, which lacks the violaceous border typically present in classic pyoderma gangrenosum, usually affecting individuals who are otherwise healthy. Histologically, the lesion presents a central layer containing neutrophilic inflamation, surrounded by a palisade of histiocytes, which are rimmed by a lymphocytic infiltrate. In comparison with the other variants of pyoderma gangrenosum, this subtype usually shows a good response to less aggressive treatments and underlying systemic disorders are less frequently associated. It is considered the most benign and uncommon clinical variant of pyoderma gangrenosum.
Identifier: ORPHA:538872
Parent terms: is a Pyoderma gangrenosum

Associated genes (1):
- PTPN6 (protein tyrosine phosphatase non-receptor type 6): disease-causing germline mutation(s), PMID:21406173
